# cdh3

Organism: Homo sapiens
Source: Harmonizome dataset GeneRIF Biological Term Annotations
Set type: biological term
Association: gene-biological term associations from literature-supported statements describing functions of genes
Measurement: association by literature curation

cadherin 3, type 1, P-cadherin (placental). This gene is a classical cadherin from the cadherin superfamily. The encoded protein is a calcium-dependent cell-cell adhesion glycoprotein comprised of five extracellular cadherin repeats, a transmembrane region and a highly conserved cytoplasmic tail. This gene is located in a six-cadherin cluster in a region on the long arm of chromosome 16 that is involved in loss of heterozygosity events in breast and prostate cancer. In addition, aberrant expression of this protein is observed in cervical adenocarcinomas. Mutations in this gene have been associated with congential hypotrichosis with juvenile macular dystrophy. [provided by RefSeq, Jul 2008] (NCBI Entrez Gene Database, 1001)

Genes (15):
CXCR4 PPP2R2B CEBPB ABCB1 ESR1 GSTP1 IGF2 ATM MLH1 CDKN2A FOXC1 FBXW7 PTEN CDH3 BRCA1
